# Multiple pterygium syndrome

Organism: Homo sapiens
Source: DisGeNET, all sources
Class: Congenital Abnormality

Score 0.3 or more (4):
CHRNG MYH3 TPM2 RYR1

Score 0.1 to 0.3 (1):
PTPN11

Score below 0.1, mostly text-mined (4):
ACHE GBE1 IRF6 RAPSN

UMLS: C0265261
